Endothelial Cell Of Lymphatic vessel - Large Intestine
Homo sapiens, Enrichr library HuBMAP ASCTplusB augmented 2022

Set type: marker genes of a cell type
Resource: https://hubmapconsortium.github.io/ccf-asct-reporter/

Genes (106):
CD274, LYVE1, NCAM1, PDPN, PECAM1, RP11-270B14.1, RP11-270C12.3, RP11-270F18.2, RP11-270L13.1, RP11-270M14.1, RP11-271C24.3, RP11-271K11.1, RP11-271K11.5, RP11-271K11.6, RP11-272G22.1, RP11-272G22.2, RP11-272G22.3, RP11-272J7.6, RP11-272L13.2, RP11-272L13.4, RP11-272M24.2, RP11-272P10.3, RP11-273P3.1, RP11-274B18.3, RP11-274B21.1,
RP11-274B21.12, RP11-274B21.13, RP11-274B21.2, RP11-274B21.3, RP11-274B21.4, RP11-274B21.5, RP11-274E6.1, RP11-274E7.1, RP11-274E7.2, RP11-274J15.2, RP11-281B1.2, RP11-281H11.2, RP11-281J9.1, RP11-281O15.2, RP11-281O15.5, RP11-281O15.7, RP11-281P11.1, RP11-282M16.1, RP11-282M24.1, RP11-283C24.2, RP11-284B18.3, RP11-284H12.1, RP11-284L19.1, RP11-285A15.1, RP11-285M22.2,
RP11-286B5.1, RP11-286H14.1, RP11-286H14.2, RP11-286H14.4, RP11-286N22.8, RP11-287D1.3, RP11-287F9.1, RP11-287J9.1, RP11-288C17.1, RP11-288C17.3, RP11-288D15.1, RP11-288E14.2, RP11-288G3.3, RP11-288G3.4, RP11-288H12.3, RP11-288K12.1, RP11-289A15.1, RP11-289E15.1, RP11-289I10.2, RP11-289I10.3, RP11-289K10.1, RP11-28B23.1, RP11-28O3.1, RP11-28P17.3, RP11-290D2.5,
RP11-290H9.2, RP11-290I21.2, RP11-290L1.4, RP11-290L1.6, RP11-290L1.7, RP11-290L7.3, RP11-290L7.5, RP11-290O12.1, RP11-290P14.2, RP11-291C6.1, RP11-291H24.1, RP11-291L19.1, RP11-291L22.9, RP11-291O7.1, RP11-292B8.2, RP11-292I17.1, RP11-292K15.1, RP11-292K15.2, RP11-293A21.2, RP11-293B20.2, RP11-293B7.1, RP11-293D9.2, RP11-293F5.8, RP11-293G6__B.8, RP11-293I14.2,
RP11-293K19.1, RP11-294C11.1, RP11-294C11.10, RP11-294C11.11, RP11-294C11.3, UCHL1
